Gene list: Increased Granulosa Cell Apoptosis MP:0013508
Species: Mus musculus
Database: Enrichr library MGI Mammalian Phenotype Level 4 2024
Set type: genes associated with a phenotype
Resource: http://www.informatics.jax.org/

Genes (12):
- Cpeb3 (cytoplasmic polyadenylation element binding protein 3)
- Tmco1 (transmembrane and coiled-coil domains 1)
- Taf4b (TATA-box binding protein associated factor 4b)
- Bmi1 (Bmi1 proto-oncogene, polycomb ring finger)
- Gja1 (gap junction protein, alpha 1)
- Abhd2 (abhydrolase domain containing 2)
- Gclm (glutamate-cysteine ligase, modifier subunit)
- Cyp19a1 (cytochrome P450, family 19, subfamily a, polypeptide 1)
- Clpp (caseinolytic mitochondrial matrix peptidase proteolytic subunit)
- Crybb2 (crystallin, beta B2)
- Nr2c2 (nuclear receptor subfamily 2, group C, member 2)
- Atr (ataxia telangiectasia and Rad3 related)
